Organism: Mus musculus
Source: Enrichr library MGI Mammalian Phenotype Level 4 2024
Set type: genes associated with a phenotype
Resource: http://www.informatics.jax.org/

Genes (22):
- Adamts18 (ADAM metallopeptidase with thrombospondin type 1 motif 18)
- Akna (AT-hook transcription factor)
- Akr1c6 (aldo-keto reductase family 1, member C6)
- Arhgap25 (Rho GTPase activating protein 25)
- Arrb2 (arrestin, beta 2)
- Cd44 (CD44 antigen)
- Cybb (cytochrome b-245, beta polypeptide)
- Cpn1 (carboxypeptidase N, polypeptide 1)
- Hpgds (hematopoietic prostaglandin D synthase)
- Il1rn (interleukin 1 receptor antagonist)
- Lif (leukemia inhibitory factor)
- MIR146A
- Mir223 (microRNA 223)
- Mst1r (macrophage stimulating 1 receptor (c-met-related tyrosine kinase))
- Ncf1 (neutrophil cytosolic factor 1)
- Nfe2l2 (nuclear factor, erythroid derived 2, like 2)
- Ntan1 (N-terminal Asn amidase)
- Ppm1a (protein phosphatase 1A, magnesium dependent, alpha isoform)
- Prkcd (protein kinase C, delta)
- Serpine1 (serine (or cysteine) peptidase inhibitor, clade E, member 1)
- Stip1 (stress-induced phosphoprotein 1)
- Vwf (Von Willebrand factor)

Gene list: Increased Acute Inflammation MP:0005088
